Organism: Homo sapiens
Source: miEAA, miRTarBase mature

microRNAs (5):
- hsa-miR-124-3p
- hsa-miR-103a-3p
- hsa-miR-93-3p
- hsa-miR-92a-3p
- hsa-miR-7-5p

microRNA set: UBE2R2
